Organism: Homo sapiens
Source: Orphanet rare diseases and associated genes

Associated genes (1):
- SPG27: disease-causing germline mutation(s)

Disease: Autosomal recessive spastic paraplegia type 27
Autosomal recessive spastic paraplegia type 27 is a rare, pure or complex hereditary spastic paraplegia characterized by a variable onset of slowly progressive lower limb spasticity, hyperreflexia and extensor plantar responses, that may be associated with sensorimotor polyneuropathy, decreased vibration sense, lower limb distal muscle wasting, dysarthria and mild to moderate intellectual disability.
Identifier: ORPHA:101007
Parent terms: is a Pure or complex autosomal recessive spastic paraplegia
